retinal vasculitis
Mus musculus, Rat Genome Database disease ontology annotations

A vasculitis that is characterized by inflammation of the vascular branches of the retinal artery and has symptom painless decrease of visual acuity, visual floaters, dark spot in vision, decreased ability to distinguish colors, and distortion of images such as linear images.

Identifier: DOID:11563
Parent terms: is a retinal vascular disease; is a vasculitis
Child terms with annotated genes: Eales Disease (6)
Evidence codes: IDA direct assay; IMP mutant phenotype; ISO sequence orthology

Genes annotated directly (5):
- Agt (angiotensinogen): IDA PMID:19834028
- Cx3cr1 (C-X3-C motif chemokine receptor 1): ISO PMID:16799040
- H2-M2 (histocompatibility 2, M region locus 2): ISO PMID:12608042
- H2-Q4 (histocompatibility 2, Q region locus 4): ISO PMID:12608042
- Il6 (interleukin 6): IMP PMID:19834028

Further genes annotated to more specific terms (3):
Il10 Il1b Tnf
